Relations of Homo sapiens KLHL12 in curated interaction databases, through Pathway Commons

KLHL12 interacts with ALG2 (IntAct) [PMID 30190310]; ALG3 (HPRD) [PMID 18303015, 183031015]; ARAF (IntAct/BioGRID/HPRD) [PMID 16189514]; ARIH1 (IntAct/BioGRID) [PMID 27565346, 30190310]; ARRB1 (BioGRID) [PMID 27155323]; ARRB2 (BioGRID) [PMID 27155323]; ARRDC1 (IntAct/BioGRID) [PMID 32296183]; ATXN1 (IntAct/BioGRID/HPRD) [PMID 16713569, 32814053]; BAG6 (IntAct/BioGRID/HPRD) [PMID 16189514, 25416956, 27716508, 32296183]; BCL6 (IntAct/BioGRID) [PMID 32296183]; C1QTNF2 (IntAct/BioGRID) [PMID 25416956, 32296183]; CAND1 (IntAct/BioGRID) [PMID 21145461]; CARD10 (BioGRID) [PMID 25416956]; CCBE1 (IntAct/BioGRID) [PMID 25416956, 32296183]; CEP170P1 (IntAct/BioGRID) [PMID 26496610]; COL16A1 (BioGRID) [PMID 33961781]; COL3A1 (IntAct) [PMID 32296183]; COL8A1 (IntAct/BioGRID/HPRD) [PMID 16189514]; COPS2 (IntAct) [PMID 30190310]; COPS3 (IntAct) [PMID 30190310]; COPS4 (IntAct) [PMID 30190310]; COPS5 (IntAct/BioGRID) [PMID 21145461, 30190310]; COPS6 (IntAct/BioGRID) [PMID 21145461, 30190310]; COPS7A (IntAct) [PMID 30190310]; CPSF6 (IntAct/BioGRID/HPRD) [PMID 16189514].
KLHL12 interacts with CRTC3 (IntAct/BioGRID) [PMID 27107012]; CUL1 (IntAct/BioGRID) [PMID 27716508, 30190310]; CUL3 (IntAct/BioGRID/HPRD) [PMID 16547521, 17543862, 18303015, 19295130, 21145461, 25416956 and 8 more]; CUL4B (IntAct) [PMID 21145461]; DCUN1D1 (IntAct/BioGRID) [PMID 21145461]; DGCR6 (IntAct/BioGRID) [PMID 24722188]; DRD4 (BioGRID/HPRD) [PMID 18303015, 20100572, 26717573, 27155323, 32032490]; DROSHA (BioGRID) [PMID 24778252]; DVL1 (BioGRID) [PMID 32296183, 32574548]; DVL2 (IntAct/BioGRID) [PMID 27107012, 35509083]; DVL3 (IntAct/BioGRID/HPRD) [PMID 16189514, 16547521, 32032490, 32296183]; ESR2 (BioGRID) [PMID 29509190]; EZH2 (BioGRID) [PMID 24457600]; FAM90A1 (IntAct/BioGRID) [PMID 32296183]; FBXL17 (IntAct/BioGRID) [PMID 27716508, 30190310, 31560077, 32814905, 35120648, 35869491]; FBXO17 (IntAct) [PMID 30190310]; FGD2 (IntAct/BioGRID) [PMID 25416956]; FLNA (IntAct/BioGRID) [PMID 25416956, 32296183]; FMR1 (IntAct) [PMID 31413325]; GLYCTK (IntAct/BioGRID) [PMID 25416956]; GPS1 (IntAct) [PMID 30190310]; HTT (IntAct) [PMID 32814053]; INMT (IntAct/BioGRID) [PMID 25416956, 32296183]; IPP (IntAct) [PMID 30190310]; KCTD2 (IntAct) [PMID 30190310].
KLHL12 interacts with KEAP1 (BioGRID) [PMID 32814905]; KHSRP (BioGRID) [PMID 27899653]; KLHL13 (IntAct) [PMID 30190310]; KLHL17 (IntAct) [PMID 30190310]; KLHL2 (IntAct/BioGRID/HPRD) [PMID 15383316, 16189514, 21516116, 28514442, 30190310, 32296183 and 1 more]; KLHL20 (IntAct) [PMID 30190310]; KLHL21 (IntAct) [PMID 30190310]; KLHL24 (IntAct/BioGRID) [PMID 30190310, 32296183]; KLHL26 (IntAct/BioGRID) [PMID 27716508, 30190310, 33961781, 35120648]; KLHL3 (IntAct/BioGRID) [PMID 25416956, 32296183, 33961781]; KLHL9 (IntAct) [PMID 30190310]; LNPK (IntAct/BioGRID) [PMID 27716508, 32296183, 32433973, 35120648]; LNX1 (IntAct/BioGRID/HPRD) [PMID 16189514, 32296183]; MAP1LC3A (IntAct) [PMID 20562859]; MAP1LC3B (IntAct) [PMID 20562859]; MAPRE1 (IntAct/BioGRID) [PMID 32296183]; MED12 (IntAct/BioGRID) [PMID 26496610]; MED25 (IntAct/BioGRID) [PMID 32296183]; MED28 (IntAct/BioGRID/HPRD) [PMID 16189514]; MPP1 (IntAct/BioGRID) [PMID 25416956, 32296183]; MRPL10 (IntAct/BioGRID) [PMID 25416956]; MTNR1A (IntAct/BioGRID) [PMID 26514267]; MYO15B (BioGRID) [PMID 32296183]; NDC80 (IntAct/BioGRID/HPRD) [PMID 16189514]; NEDD8 (IntAct/BioGRID) [PMID 21145461].
KLHL12 interacts with NTAQ1 (IntAct/BioGRID) [PMID 25416956, 27107012, 32296183]; NUDCD1 (IntAct) [PMID 29021621]; NUDCD3 (IntAct/BioGRID) [PMID 27716508, 30190310]; OBI1 (BioGRID) [PMID 27716508]; PDCD6 (BioGRID) [PMID 27716508, 30190310, 35120648]; PDGFRB (IntAct/BioGRID) [PMID 25416956, 32296183]; PEA15 (BioGRID) [PMID 24710276]; PEF1 (IntAct/BioGRID) [PMID 16189514, 25416956, 27716508, 30190310, 32296183, 35120648]; PHB1 (BioGRID) [PMID 27025967]; PLEKHA4 (IntAct/BioGRID) [PMID 31091453, 32296183]; PNKP (IntAct/BioGRID) [PMID 32296183]; POLD1 (IntAct) [PMID 32296183]; PRR13 (IntAct/BioGRID/HPRD) [PMID 16189514, 25416956, 32296183]; RAF1 (BioGRID) [PMID 36244648]; RGL3 (IntAct/BioGRID) [PMID 32296183]; RIN1 (IntAct/BioGRID) [PMID 32296183]; RIT1 (BioGRID) [PMID 18303015]; RNF4 (IntAct/BioGRID) [PMID 32296183]; RPP25L (IntAct/BioGRID) [PMID 25416956, 32296183]; SCYL1 (IntAct/BioGRID) [PMID 32707033]; SDCBP (IntAct/BioGRID) [PMID 25416956, 27107012, 32296183]; SEC13 (BioGRID) [PMID 27716508, 35120648, 35271311]; SEC16A (BioGRID) [PMID 27716508, 35120648]; SEC23A (BioGRID) [PMID 27716508, 35120648]; SEC23B (BioGRID) [PMID 27716508, 35120648].
KLHL12 interacts with SEC23IP (BioGRID) [PMID 35120648]; SEC24B (BioGRID) [PMID 35120648]; SEC31A (BioGRID) [PMID 27565346, 27716508, 35120648]; SKP1 (IntAct/BioGRID) [PMID 30190310]; SLC16A11 (IntAct) [PMID 28666119]; SNX20 (IntAct/BioGRID/HPRD) [PMID 16189514, 25416956, 32296183]; SPEF1 (IntAct) [PMID 30190310]; SYNE4 (IntAct/BioGRID) [PMID 25416956]; TACC3 (BioGRID) [PMID 33961781]; TAOK2 (IntAct/BioGRID) [PMID 24722188]; TBC1D10C (IntAct/BioGRID) [PMID 25416956, 32296183]; TCEANC (IntAct/BioGRID) [PMID 32296183]; TTBK2 (IntAct/BioGRID) [PMID 25416956, 32296183]; UBC (BioGRID) [PMID 16196087, 27716508]; UBE2I (BioGRID) [PMID 25416956, 32296183]; UBE2M (BioGRID) [PMID 28581483]; UBXN1 (IntAct/BioGRID) [PMID 18775313]; UBXN7 (IntAct/BioGRID) [PMID 18775313, 26389662]; USP9X (BioGRID) [PMID 35120648]; VEGFB (IntAct/BioGRID) [PMID 25416956, 32296183]; VHL (IntAct) [PMID 32814053]; VTA1 (IntAct/BioGRID/HPRD) [PMID 16189514]; ZBP1 (BioGRID) [PMID 25416956]; ZBTB4 (IntAct/BioGRID) [PMID 32296183].
KLHL12 is in a complex with CUL3 (IntAct/CORUM) [PMID 14681455, 18303015, 24959344, 27716508, 29249570, 35580799 and 1 more]; DRD4 (CORUM) [PMID 18303015]; PDCD6 (CORUM) [PMID 27716508]; PEF1 (CORUM) [PMID 27716508]; RBX1 (IntAct) [PMID 14681455, 24959344, 29249570, 35580799, 36652337].